# GO0060122 inner ear receptor stereocilium organization

Organism: Mus musculus
Source: miEAA, miRWalk GO mature

microRNAs (2):
mmu-miR-223-3p mmu-miR-7b-5p
